# viral RNA genome replication

Organism: Rattus norvegicus
Source: Gene Ontology annotations
Aspect: biological process
Evidence codes: IEA electronic annotation; ISO sequence orthology

The replication of a viral RNA genome.

Genes annotated directly (2):
- Pcbp1 (poly(rC) binding protein 1): involved in, IEA; ISO
- Pcbp2 (poly(rC) binding protein 2): involved in, ISO

Further genes annotated to more specific terms (5):
- Atg5 (autophagy related 5)
- Atg16l1 (autophagy related 16-like 1)
- Smarcb1 (SWI/SNF related BAF chromatin remodeling complex subunit B1)
- Atg16l2 (autophagy related 16-like 2)
- Atg7 (autophagy related 7)

Identifier: GO:0039694
Parent terms: is a viral genome replication; is a RNA biosynthetic process
Child terms with annotated genes: negative stranded viral RNA replication (4); single stranded viral RNA replication via double stranded DNA intermediate (1)
